assembly of large subunit precursor of preribosome
Arabidopsis thaliana, Gene Ontology annotations

The aggregation, arrangement and bonding together of a set of components to form the large subunit precursor of the preribosome.

Identifier: GO:1902626
Synonyms: preribosome, large subunit precursor formation
Parent terms: is a protein-RNA complex assembly; part of ribosomal large subunit assembly
Aspect: biological process
Evidence codes: IBA biological aspect of ancestor

Genes annotated directly (2):
- eIF6A (Translation initiation factor IF6): involved in, IBA
- eIF6B (Translation initiation factor IF6): involved in, IBA
